Synthesis of Prostaglandins (PG) and Thromboxanes (TX)
Homo sapiens, Harmonizome dataset Reactome Pathways

Link: http://www.reactome.org/PathwayBrowser/#/R-HSA-2162123
Set type: pathway
Association: protein-pathway associations from curated pathways
Measurement: association by literature curation

Genes (14):
- HPGDS (hematopoietic prostaglandin D synthase)
- TBXAS1 (thromboxane A synthase 1)
- PTGES (prostaglandin E synthase)
- AKR1C3 (aldo-keto reductase family 1 member C3)
- CYP8B1 (cytochrome P450 family 8 subfamily B member 1)
- PRXL2B (peroxiredoxin like 2B)
- PTGIS (prostaglandin I2 synthase)
- CBR1 (carbonyl reductase 1)
- PTGR1 (prostaglandin reductase 1)
- PTGS2 (prostaglandin-endoperoxide synthase 2)
- PTGDS (prostaglandin D2 synthase)
- PTGES3 (prostaglandin E synthase 3)
- PTGS1 (prostaglandin-endoperoxide synthase 1)
- HPGD (15-hydroxyprostaglandin dehydrogenase)
